ubiquitin-dependent endocytosis
Bos taurus, Gene Ontology annotations

Endocytosis of a protein that requires the substrate to be modified by ubiquitination. Several plasma membrane proteins, including cell surface permeases and some receptors, are targeted for internalization by endocytosis, and are thereafter delivered to the vacuole or lysosome, where they are degraded.

Identifier: GO:0070086
Synonyms: ubiquitin-mediated endocytosis
Parent terms: is a endocytosis; is a protein transport; is a protein localization to organelle; is a establishment of protein localization to organelle
Aspect: biological process
Evidence codes: IBA biological aspect of ancestor; IEA electronic annotation

Genes annotated directly (4):
- LRSAM1 (leucine rich repeat and sterile alpha motif containing 1): involved in, IEA
- EPS15 (epidermal growth factor receptor pathway substrate 15): involved in, IEA
- IL10RA (interleukin 10 receptor subunit alpha): involved in, IEA
- NEURL3 (neuralized E3 ubiquitin protein ligase 3): involved in, IBA
